Arf2
Mus musculus, miEAA, miRTarBase mature

microRNAs (4):
mmu-miR-181a-5p mmu-miR-297a-5p mmu-miR-425-5p mmu-miR-9-5p
